SW 900
Homo sapiens, Harmonizome dataset Klijn et al., Nat. Biotechnol., 2015 Cell Line Gene CNV Profiles

Set type: cell line
Association: gene-cell line associations by copy number variation of gene across cell lines
Measurement: copy number variation by microarray

High copy number (655):
LOC728145, RANBP17, TLX3, SPDL1, LCP2, C5orf58, LOC100128059, INSYN2B, DOCK2, MIR378E, LOC100133106, GABRP, MIR4535, LINC01187, TAFA5, STK10, RPL26L1, UBTD2, EFCAB9, C5orf47, ERGIC1, SNORA74B, CREBRF, BNIP1, CPEB4,
ATP6V0E1, LOC100268168, FLJ16171, NKX2-5, FBXW11, SMIM23, DUSP1, LINC01310, SFXN1, DRD1, DSC2, DSC1, HEIH, LINC00847, ZFP62, BTNL8, BTNL3, FOXI1, PKP2, FGD4, MIR3667HG, MIR3667, BRD1, LOC90834, FLJ13224,
SINHCAF, YARS2, BTNL9, DENND5B, RESF1, DNM1L, TSPAN11, BICD1, DSC3, DDX11-AS1, H3-5, SH3PXD2B, LOC284933, ZBED4, ALG12, DDX11, GGT8P, OVOS2P, DENND5B-AS1, SYT10, AMN1, ETFBKMT, CRELD2, SEPTIN7P9, HSD17B7P2,
LOC100509445, ACTR3BP2, PIM3, FAM184B, LINC00999, MED28, LAP3, WDR1, MIR3138, ZNF518B, CLNK, LDB2, LCORL, NCAPG, MIR548I2, DCAF16, SLC34A2, BST1, TAPT1-AS1, QDPR, TAPT1, MIR4275, RAB28, LINC01096, NKX3-2,
LINC01097, HSP90AB2P, SLIT2-IT1, KCNIP4, PHOX2B, SMIM20, CLRN2, BOD1L1, SEL1L3, KCNIP4-IT1, PROM1, CPEB2, LINC01085, SHISA3, SLIT2, MIR572, TBC1D19, ATP8A1, DEFB131A, PPARGC1A, SOD3, MIR5091, LOC391636, FGFBP2, BEND4,
ZBED11, CD38, CC2D2A, CCKAR, FBXL5, STIM2, SLC30A9, DCAF4L1, TMEM33, CCDC149, RBPJ, GBA3, N4BP2, LOC344967, LIMCH1, ADGRA3, ADAMTS2, RBM47, MIR4802, DHX15, MIR573, LOC100505912, FGFBP1, GRXCR1, SLC2A9,
APBB2, CPEB2-DT, LGI2, HS3ST1, CHRNA9, PLEKHA5, PDE3A, GRM6, ANAPC4, SEPSECS-DT, MIR218-1, PDS5A, UCHL1, PGM2, SEPSECS, RHOH, NSUN7, COL23A1, RELL1, ZCCHC4, PI4K2B, DTHD1, NWD2, MIR1255B1, PACRGL,
ARAP2, AEBP2, SLCO1B3, FBXL14, C1QTNF7, RFC1, PTTG2, KLF3-AS1, WDR19, FAM114A1, TLR1, TLR6, MIR574, TLR10, MIR5591, PCDH7, KLF3, LOC100506393, TMEM156, PGCKA1, LOC401127, CLK4, MIR4801, SLCO1C1, LOC100508631,
UGDH-AS1, SMIM14, MIR3649, KLHL5, UBE2K, WNT5B, KLB, SLCO1A2, RPL9, LIAS, ZNF454, UGDH, SLCO1B7, MRNIP, NSG2, LINC00942, AACSP1, TBC1D9B, MAML1, ZNF354C, MGAT4B, ZNF879, SLCO1B1, SQSTM1, ZFP2,
TBC1D1, MIR1229, LTC4S, ZNF354A, ZNF354B, LINC01366, CANX, NPM1, MIR3912, KCNIP1, HRH2, KCNMB1, STC2, RMND5B, NHP2, CBY3, MIR4634, DBN1, SPATA31J1, B4GALT7, FAM193B, DDX41, TMED9, PDLIM7, DOK3,
FGF18, GMCL2, MSX2, LOC728554, LOC100128340, LOC202181, PHYKPL, RNF130, PRR7, BOD1, HNRNPAB, LOC285593, FAM153A, PRR7-AS1, SLC34A1, PFN3, F12, GRK6, THOC3, LOC100128482, MIR5003, MGAT1, NEURL1B, FAM153B, GPRIN1,
UNC5A, LINC00477, OR2Y1, RGS14, SSPN, C12orf71, PROP1, FLT4, CLTB, FAF2, EIF4E1B, CAPRIN2, RNF44, HIGD2A, NOP16, CDHR2, HK3, MIR340, LOC100507387, ARL10, MXD3, RASSF8, BHLHE41, PRELID1, CPLX2,
LMAN2, N4BP3, SNCB, MIR4281, MED21, BMAL2, RAB24, MIR1271, LOC643201, STK38L, RASSF8-AS1, FAM153CP, MIR920, CHST9, CCDC91, KIAA1191, SIMC1, TM7SF3, IPO8, FGFR1OP2, ZNF521, NSD1, AQP4, TSPAN17, LMNTD1,
HNRNPH1, LINC00941, SCGB3A1, INTS13, CNOT6, AQP4-AS1, TMTC1, RUFY1, FGFR4, DSG1, DSG3, MIR4302, RBM22P1, GFPT2, ZNF346, DSG4, SOX5, UIMC1, RASGEF1C, MAPK9, OVCH1, DNAI7, KRAS, TRIM7, LOC100507546,
LOC100129223, ETFRF1, CACNA1C-IT3, BCAT1, RACK1, SNORD95, SNORD96A, MIR4638, TRIM41, OR2V2, PRMT8, ABCC9, KCNJ8, ITPR2, CACNA1C-AS4, TRIM52, OR4F3, LOC100132062, TRIM52-AS1, SMCO2, OR2V1, ETNK1, KLHL42, ST8SIA1, PTHLH,
C2CD5, ERGIC2, MRPS35, REP15, MANSC4, IRAG2, LOC100128816, FAR2, LOC100506606, CMAS, PTGER4, TTC33, DRD5, PRKAA1, LINC00940, SNORD72, RPL37, LOC100506548, GABRG1, COX7B2, FBXO4, NNT, DCP1B, LRTM2, CACNA2D4,
CYP26A1, ARL9, CEP135, TM9SF3, PPFIBP1, CARD6, SRP72, GABRA2, PPAT, PAICS, AASDH, GTSE1, GABRA4, GBE1, TRMU, SPMAP2L, C7, LOC100506578, CCDC172, FIP1L1, NNT-AS1, NIM1K, ERVMER34-1, HECTD2-AS1, LINC02027,
SORBS1, EXOC1, HOPX, SCFD2, GTSE1-DT, LINC01618, BRIX1, RAD1, SPINK2, CYP2C18, LINC00898, CRACD, HECTD2, KIF11, SNORA26, DANCR, MIR4449, TBC1D22A, IGFBP7-AS1, KCTD8, HELLS, LOC644145, SLIT1-AS1, CELSR1, TTC38,
GABRB1, TTC23L, ENO4, CYP2C19, SHTN1, PDLIM1, USP46-DT, USP46, PAIP1, FFAR4, IGFBP7, RBP4, PDCL2, ZBTB35, LPEQ6126, TBC1D22A-AS1, MIR3201, TBC1D12, HHEX, REST, NOC3L, LOC339685, PCGF5, RASL11B, ARHGAP19,
CLOCK, ACSM6, CYP2C9, GNPDA2, GUF1, ARHGAP19-SLIT1, YIPF7, C5orf34, PDE6C, LOC100506827, SRD5A3-AS1, TMEM165, LOC100506486, ADIPOR2, CDPF1, DCUN1D4, POLR2B, NOA1, PLCE1, LRRC66, LOC387720, FOXI2, CEP55, PKDREJ, SPEF2,
SGCB, SPATA18, MYOF, BNIP3, NMU, CYP2C8, SRD5A3, LOC100506813, LOXL4, TMEM267, CACUL1, FRAT1, BTRC, FRAT2, OSMR, PTPRE, FRA10AC1, PLCE1-AS1, SLC35G1, COMMD8, CORIN, PDCD4, KDR, NUDT9P1, BBIP1,
LINC02909, KNDC1, SHOC2, VAX1, MIR4680, CWH43, OAT, DNMBP-AS1, MIR548E, SEC23IP, DNMBP, MIR3663, COX15, RPL13AP6, ATP10D, LOC100506255, LINC01164, RAI14, SFR1, LNX1, PIPSL, GRAMD4, NKX1-2, ZAR1, CUTC,
FRYL, ENTPD7, ADRA2A, CLRN3, HMGCS1, NFXL1, CNGA1, MCMBP, PDCD4-AS1, SLK, LNX1-AS1, POLL, RPL21P44, LGI1, SLC10A4, CCL28, LOC645177, MIR4682, OGA, MIR3158-1, MIR3158-2, DPCD, PPARA, CNNM1, KIT,
STN1, INPP5F, FANK1, NPM3, FBXW4, FGF8, OCIAD2, DAB2, RBM20, SLC25A28, PRLHR, DHX32, ABCC2, LNX1-AS2, CERK, RICTOR, KCNIP2-AS1, KCNIP2, VENTX, UTF1, GOT1, CHIC2, C10orf90, MKI67, ADD3-AS1,
COL17A1, FYB1, GSX2, DPP10, MIR936, ATE1, SLC36A4, XPNPEP1, OCIAD1, TEX36-AS1, NSMCE4A, C9, ATE1OSP, PDGFRA, ADD3, TEX36, NIPAL1, BCCIP, SLAIN2, MIR4484, UROS, EDRF1, MMP21, FGF10, MRPS30,
LOC100506674, FLJ37035, BAG3, R3HCC1L, IGKV1OR10-1, LOC283038, LINC00899, PRR34-AS1, PRR34, TEC, NKX2-3, LINC01561, TXK, PLPP4, MIR4490, MIRLET7BHG, MIRLET7A3, MIRLET7B, MIR4763, MIR3619, SMC3, PURPL, MIR4318, LSP1P3, SH3PXD2A-AS1,
AGAP6, TIMM23B, CDH9, TMEM161B, CCDC138

Low copy number (907):
MIR193A, MIR4725, LOC339166, MIR365B, WSCD1, MYO18B, MIR3973, ELF5, PRR5L, RAB11FIP4, TRIM44, NAT10, ABTB2, C11orf91, MIR4724, CRYBB2P1, FJX1, CAT, OR4B1, OR4X2, OR4X1, MIR3161, PTPRJ, NDUFS3, FAM180B,
C1QTNF4, MTCH2, KBTBD4, PTPMT1, EHF, LOC440040, LOC100507144, OR4S1, FNBP4, AGBL2, OR4C3, OR4C45, OR4A47, TLR4, CD59, CD44, FBXO3, TRAF6, RAG1, NUP160, IFTAP, RAG2, CAPRIN1, CD82, SNORA70C,
APIP, ALX4, ACCSL, ACCS, C11orf96, EXT2, ALKBH3, ALKBH3-AS1, SEC14L1P1, PDHX, HSD17B12, MIR4487, MYBPC3, SPI1, ACP2, DDB2, NR1H3, RAPSN, CELF1, PSMC3, MADD, SLC39A13, OR4C13, OR4C12, TRIM64C,
TRIM49B, CYP2R1, TRIM51G, FOLH1, LOC100507855, PACSIN3, ARFGAP2, LRP4-AS1, CSTPP1, LRP4, CKAP5, ZNF408, ARHGAP1, F2, SNORD67, MIR5582, GRID1, MIR346, NF1, MIR1343, CDHR1, PRDM11, LINC02716, OPN4, PDE3B,
RGR, LRIT2, LRIT1, GRID1-AS1, EIF3M, CCDC73, LDLRAD3, GPR15LG, LOC646813, TSPAN18, CHST1, MIR129-2, LOC100507384, MIR670, MIR670HG, FANCF, SVIP, ANO5, TTC17, HNRNPKP3, LOC100507205, API5, PHF21A, COMMD9, LARGE2,
MAPK8IP1, FREY1, PEX16, LOC399886, CCDC179, SYT13, TP53I11, CRY2, SLC35C1, LOC221122, MUC15, CREB3L1, LINC00858, GAS2, DGKZ, MIR4688, MDK, CHRM4, AMBRA1, LRRC4C, HARBI1, ATG13, MIR3160-1, MIR3160-2, GHITM,
PAMR1, SLC1A2, WAPL, DCHS1, EVI2A, OMG, LOC283299, SLC17A6, ILK, TAF10, KCNA4, CCSER2, LUZP2, EVI2B, TSSC4, BRSK2, TRPM5, ANO3, OR51A2, OR51A4, MMP26, OR51L1, OR52J3, TPP1, LOC441601,
LDB3, DCDC1, KIAA1549L, OR52E2, RRP8, IFIT5, LINC00865, SLC16A12, MIR107, PANK1, FLJ37201, OR52A5, NUTM2A, DNAJC24, IMMP1L, MIR610, MMRN2, FAM25A, GLUD1, SHLD2, FAM245A, IFIT1, NELL1, ADIRF, ADIRF-AS1,
SNCG, AGAP11, KIF20B, BMPR1A, ELP4, IFIT1B, IFIT3, LMO2, IFIT2, LIPA, CH25H, STAMBPL1, ACTA2, MIR4679-1, MIR4679-2, FAS, ANKRD22, SEZ6L, SOX6, PTPN5, IGSF22, LIPN, TMEM86A, NUTM2D, FAS-AS1,
MICAL2, LIPM, NUTM2A-AS1, METTL15, LOC439994, BMAL1, LIPK, LIPF, HAND2, MYOD1, KCNC1, OR5P2, SLC19A4P, GALNT18, ASTN2, HAND2-AS1, ART1, CHRNA10, NAV2-AS5, NAV2-AS4, RNLS, MIR4678, LIPJ, MINPP1, USH1C,
CSNK2A3, ZBTB20-AS2, TRPC2, ART5, ABCC8, SP110, NAV2, DNER, MIR4486, SLC19A3, LOC100126784, SP140, CCL20, PPFIBP2, SMAD7, TUB, OTOG, PAPSS2, PLEKHA7, GALNTL6, OLFML1, NRIP3, DAW1, ASCL3, TMEM9B,
SCUBE2, TM4SF20, INSC, GALNT7, ATAD1, IRS1, CTIF, RHBDD1, KCNQ1, SCRG1, AMPD3, COL4A4, DKK3, KIF18A, LOC100506675, COL4A3, SLC6A5, PAX6-AS1, HPGD, MIR548T, HMGB2, ARK2C, HPX, MIR4276, PID1,
ASB5, ZBTB20-AS1, LMO1, GPM6A, SPHKAP, WT1, SERGEF, MFF, RCN1, RASSF10, TRIM3, EIF3F, TEAD1, LIPG, GLRA3, PAX6, SAP30, SPATA4, MIR4694, DNHD1, LOC654841, MIR5703, VEGFC, CYB5R2, ADAM29,
MIR5691, CEP44, FBXO8, WT1-AS, KRT8P41, APBB1, SPON1, SLC16A14, KCNJ11, RPL27A, LINC-ROR, AGFG1, SNORA3A, SNORA3B, FBXO36, ARFIP2, IRAG1, SPCS3, BOD1L2, WDR17, CCKBR, CNGA4, FHIP1B, CFL1P1, PARVA,
C11orf42, SMPD1, SP140L, MIR4299, AGA, TIMM10B, TSHZ1, DENND2B, OR52W1, IRAG1-AS1, LYVE1, NEIL3, ENO3, PFN1, SPAG7, PTEN, DBX1, TRIP12, ST8SIA5, INCA1, CAMTA2, KLLN, LINC01098, RIC3, LOXHD1,
FHOD3, RNF167, KIF1C, ALPK2, OACYLP, MIR4522, LINC00958, SLC5A12, LOC100506258, OR51D1, LOC646778, INO80C, C11orf16, MIR3975, GAREM1, TRIM66, SAA2-SAA4, SAA4, B4GALT6, SAA2, MRGPRX4, LOC494141, OR51E1, SLC25A52, MAPRE2,
RHOG, MIR187, ADM, HIPK3, MOCOS, DTNA, WBP11P1, PGAP2, E2F8, ARRB2, MAPK4, BDNF, BDNF-AS, MUC2, OR52A1, MEP1B, MIR4687, MIR3929, SAA1, MYO5B, CTDP1, ELP2, MRGPRX3, CSRP3, CAVIN3,
SAA3P, P2RX1, LIN7C, BTBD10, ZNF271P, ZNF24, CDH2, ZNF396, ZSCAN30, ZNF397, LGR4, TRIM68, TPGS2, KLHL14, STIM1, LOC440028, SAAL1, MPPED2, ARL14EP, ZBTB7C, GALNT1, OR7E12P, RNF125, TRAPPC8, TPH1,
CSTF3-DT, MIR3591, MIR122, SBF2-AS1, C18ORF21, NCR3LG1, SLC25A11, CALCB, TSSC2, RRAS2, RPRD1A, RNF138, TRIM21, SLC39A6, SWAP70, CSTF3, MIR4743, ZDHHC13, OR52K2, OR51G1, PTH, SLC14A1, LINC00294, DIPK1C, SETBP1,
FSHB, CCDC34, AKIP1, TCP11L1, ATP2A3, LOC100506082, CAMKK1, DENND5A, ASXL3, TRIM6, OR52B6, SYT9, MRPL17, MRGPRX2, MIR4319, CARS1, SNORD58A, SNORD58B, SIRT3, NOL4, OR52B4, OR52M1, MIR4527, RRM1, PSMD13,
RIC8A, BET1L, C11orf40, LOC100127909, PELP1, SLC52A1, DEPDC7, COPB1, OR52K1, ZBED5-AS1, OR52I2, OR52I1, NFATC1, MTRNR2L8, MIR4485, RNF141, CCDC178, OSBPL5, SIGLEC15, BBOX1, NAP1L4, SNORA54, ZNF532, MRGPRE, SPTY2D1,
CXXC1, CALCA, NEDD4L, OVCH2, MINK1, MBD1, QSER1, ASCL2, HPS5, MRGPRX1, LOC100505870, TRIM6-TRIM34, PLD2, PRRG4, CTR9, EPG5, MIR302F, PHLDA2, MIR4320, ARK2N, RPL17, PSTPIP2, SLC14A2, CNDP2, PSMB6,
ZBTB7C-AS2, SLC67A1-AS, TNFRSF11A, SCGB1C1, LOC653486, CIMAP1A, LOC100134822, LINC01001, FAR1, LDHA, ATP5F1A, HAUS1, MIR3159, GTF2H1, OR51B6, SNORD97, EIF4G2, CHRNE, LDHC, SLC67A1, OR52B2, CDKN1C, BCL2, USP47, GVINP1,
C17orf107, ZBED5, OR56A1, OR52L1, OR56A4, MED11, KC6, LDHAL6A, UEVLD, MISFA, LINC00907, OR10A2, OR10A4, TSG101, OR2AG2, LRRC75A, MIR302E, RPL17-C18orf32, SNORD14A, RPS13, CD81, OR6A2, OR2AG1, OR7E14P, PIK3C3,
ZCCHC2, OR56B4, KCNQ1DN, FIBIN, PSMA1, HTATIP2, KCNQ1OT1, STK33, CXCL16, LOC339298, ZBTB20, LOC100508408, SNORD14B, ST8SIA3, MBP, MIR4744, OR5P3, ZMYND15, TSPAN32, UBQLNL, KRTAP5-5, GALR1, OR10A5, UBQLN3, OR51M1,
RAX, OR51Q1, C11orf21, NLRP10, OR10A3, C11orf58, ONECUT2, OR56A5, SNORD58C, MIR1539, KRTAP5-4, OR2D2, KATNAL2, HDHD2, SKOR2, C18orf32, OR51I1, OR51I2, MIR675, LSP1, TRPV1, OR56A3, CCBE1, H19, MIR5583-2,
MIR5583-1, KRTAP5-3, SYT4, NLRP14, KRTAP5-1, IER3IP1, ANXA2, OR52H1, OR51E2, KRTAP5-AS1, TNNT3, ELOA3BP, ELOA3DP, ELOA3P, IGF2, SMTNL2, NUP98, ELOA2, MIR483, KRTAP5-6, IGF2-AS, GRP, FAM99B, LOC100505570, TRPV3,
MIR4298, TNFRSF13B, OR52D1, CNDP1, SERPINB12, DUSP8, OR2D3, ACAA2, ALOX15, MIR4686, SBF2, OR52E4, MRPL23, CPLX4, KRTAP5-2, SNORD65, ZNF195, PIK3C2A, FAM99A, MOB2, GP1BA, SMIM21, OR52R1, OR51F1, PIAS2,
TH, CTSD, IFITM10, MRPL23-AS1, TMEM41B, TRIM34, OR52E6, OR52N2, RBMXL2, OR5E1P, FBXO15, RBMY1A1, RBMY1B, RBMY2EP, PTGR3, OR51B5, KRT16P2, CYB5A, IPO7, LOC728392, SHPK, SPNS3, RIT2, SNHG29, SCARNA17,
RNF152, TRIM78P, TRIM5, TRIM22, INS-IGF2, INS, TIMM21, OR52N5, OR52N1, AP2A2, ZNF214, ZNF143, LOC143666, PHRF1, SMAD2, MIR210, OR51B2, SNORD49B, SNORD49A, B4GALNT4, ZNF215, OR51F2, CFAP53, WEE1, GLTPD2,
OR51S1, TOLLIP-DT, LOC644656, OR52N4, OR56B1, OR10A6, MALT1, ATP8B1, SERPINB13, ITGAE, MYBBP1A, TOLLIP, GGT6, FECH, OR51G2, PARD6G, VMO1, TM4SF5, LINC00908, PRMT3, DYM, SNORA23, MIR210HG, KCNG2, SERPINB3,
SERPINB4, LOC100505474, OR51T1, CDHR5, CHID1, NLRP6, MRGPRG-AS1, SNORA37, TNNI2, NARS1, SLC66A2, SCT, SERPINB5, SEC11C, OR51A7, SPNS2, NUCB2, OR52E8, LOC100131262, LOC100131655, MPRIP, RNH1, MUC6, ZNF236, LOC100505549,
SERPINB11, CTNS, IRF7, FLJ44313, HSBP1L1, OR51B4, HBE1, MBD2, HASPIN, ATP9B, LOC400661, HBBP1, HBD, HBG2, HBG1, ANO9, LOC100505853, TSPAN4, PTDSS2, POLR2L, SYT8, SKA1, HBB, MRO, MUC5B,
TXNL4A, LOC100130938, LMAN1, HRAS, RBFA, RASSF7, LMNTD2, LOC692247, LRRC56, LOC400654, IFITM3, IFITM1, IFITM2, MRGPRG, KDSR, CDH20, LOC645321, CD151, RPLP2, CRACR2B, SNORA52, PNPLA2, LOC100506518, LOC171391, GATD1,
CEND1, PIDD1, SLC25A22, PHLPP1, PGGHG, IFITM5, ZNF407, USP32P1, C18orf63, TALDO1, LINC00305, SERPINB7, ZNF407-AS1, EPS8L2, PARD6G-AS1, DRD4, RBFADN, LOC284294, SIGIRR, PKP3, TMEM80, SALL3, SERPINB8, DYNAP, GAS7,
TRPV2, CCDC68, PLB1, VPS4B, DEAF1, OR51V1, RAB27B, PMAIP1, LINC01630, HMSD, SERPINB10, BCL11A, FOSL2, B3GNT2, SERPINB2, P2RX5-TAX1BP3, PLD6, SNORD1A, ADNP2, P2RX5, SNHG16, GRK3, FLCN, ST6GALNAC2, MIR548AV,
TCF4, MIR4529, FLJ31356, SOCS6, MIR5192, TXNL1, LOC100505797
